2-dehydropantoate 2-reductase activity
Candida parapsilosis CDC317, Gene Ontology annotations

Catalysis of the reaction: (R)-pantoate + NADP+ = 2-dehydropantoate + H+ + NADPH.

Identifier: GO:0008677
Parent terms: is a oxidoreductase activity, acting on the CH-OH group of donors, NAD or NADP as acceptor
Aspect: molecular function
Evidence codes: IEA electronic annotation

Genes annotated directly (2):
- CPAR2_103670 (uncharacterized protein): enables, IEA
- CPAR2_502770 (2-dehydropantoate 2-reductase): enables, IEA
